Relations of Homo sapiens C15orf48 in curated interaction databases, through Pathway Commons

C15orf48 interacts with ABCD3 (BioGRID) [PMID 27499296]; ABL2 (IntAct/BioGRID) [PMID 21988832]; ACACA (BioGRID) [PMID 27499296]; ACAD9 (BioGRID) [PMID 27499296]; ACAT1 (BioGRID) [PMID 31536960]; ACOT9 (BioGRID) [PMID 31536960]; ACSL1 (BioGRID) [PMID 27499296]; ACSL4 (BioGRID) [PMID 27499296]; AFG3L2 (BioGRID) [PMID 27499296]; APOOL (BioGRID) [PMID 27499296]; ATAD3A (BioGRID) [PMID 27499296]; ATP5F1C (BioGRID) [PMID 27499296]; ATP5F1E (BioGRID) [PMID 27499296]; ATP5ME (BioGRID) [PMID 27499296]; ATP5MK (BioGRID) [PMID 27499296, 31536960]; ATP5PB (BioGRID) [PMID 27499296]; ATP5PD (BioGRID) [PMID 27499296]; ATP5PF (BioGRID) [PMID 27499296]; ATP5PO (BioGRID) [PMID 27499296]; BAX (BioGRID) [PMID 27499296]; C1QBP (BioGRID) [PMID 27499296]; CCR1 (BioGRID) [PMID 33961781]; CHCHD2 (BioGRID) [PMID 27499296]; CHCHD3 (BioGRID) [PMID 27499296]; CLPB (BioGRID) [PMID 27499296].
C15orf48 interacts with COA3 (BioGRID) [PMID 27499296]; COQ8A (BioGRID) [PMID 27499296]; COQ9 (BioGRID) [PMID 27499296]; COX17 (BioGRID) [PMID 31536960]; COX20 (BioGRID) [PMID 27499296]; COX5A (BioGRID) [PMID 27499296]; COX6A1 (BioGRID) [PMID 27499296]; COX6C (BioGRID) [PMID 27499296]; COX7A2 (BioGRID) [PMID 27499296]; COX7A2L (BioGRID) [PMID 27499296]; COX7C (BioGRID) [PMID 27499296]; COX8A (BioGRID) [PMID 27499296]; CPT2 (BioGRID) [PMID 27499296]; CYB5B (BioGRID) [PMID 27499296]; CYB5R3 (BioGRID) [PMID 27499296]; DHRS7B (BioGRID) [PMID 27499296]; ECH1 (BioGRID) [PMID 27499296]; FBXO7 (BioGRID) [PMID 27503909]; FECH (BioGRID) [PMID 27499296]; FIS1 (BioGRID) [PMID 27499296]; GLRX5 (BioGRID) [PMID 27499296]; GNG5 (BioGRID) [PMID 31536960]; GOLPH3 (BioGRID) [PMID 27499296]; HCCS (BioGRID) [PMID 27499296]; HEBP1 (BioGRID) [PMID 27499296].
C15orf48 interacts with HINT3 (BioGRID) [PMID 27499296]; HK2 (BioGRID) [PMID 27499296]; HTT (IntAct) [PMID 32814053]; IDE (BioGRID) [PMID 27499296]; IMMT (BioGRID) [PMID 27499296]; INS (BioGRID) [PMID 32457219]; LAMC1 (BioGRID) [PMID 27499296]; LETM1 (BioGRID) [PMID 27499296]; LYPLA1 (BioGRID) [PMID 31536960]; MAIP1 (BioGRID) [PMID 27499296]; MCCC1 (BioGRID) [PMID 27499296]; MPC2 (BioGRID) [PMID 27499296]; MSRB2 (BioGRID) [PMID 31536960]; MTCH1 (BioGRID) [PMID 27499296]; MTCH2 (BioGRID) [PMID 27499296]; NDUFA10 (BioGRID) [PMID 27499296]; NDUFA11 (BioGRID) [PMID 27499296]; NDUFA12 (BioGRID) [PMID 27499296]; NDUFA13 (BioGRID) [PMID 27499296]; NDUFA2 (BioGRID) [PMID 27499296]; NDUFA3 (BioGRID) [PMID 31536960]; NDUFA5 (BioGRID) [PMID 27499296]; NDUFA6 (BioGRID) [PMID 27499296]; NDUFA7 (BioGRID) [PMID 27499296]; NDUFA8 (BioGRID) [PMID 27499296].
C15orf48 interacts with NDUFA9 (BioGRID) [PMID 27499296]; NDUFAF2 (BioGRID) [PMID 27499296]; NDUFAF3 (BioGRID) [PMID 27499296]; NDUFAF4 (BioGRID) [PMID 27499296]; NDUFB1 (BioGRID) [PMID 27499296]; NDUFB3 (BioGRID) [PMID 27499296]; NDUFB4 (BioGRID) [PMID 27499296]; NDUFB9 (BioGRID) [PMID 27499296]; NDUFS1 (BioGRID) [PMID 27499296]; NDUFS2 (BioGRID) [PMID 27499296]; NDUFS3 (BioGRID) [PMID 27499296]; NDUFS5 (BioGRID) [PMID 27499296]; NDUFS6 (BioGRID) [PMID 27499296]; NDUFS7 (BioGRID) [PMID 27499296]; NDUFS8 (BioGRID) [PMID 27499296]; NDUFV1 (BioGRID) [PMID 27499296]; NDUFV2 (BioGRID) [PMID 27499296]; NFS1 (BioGRID) [PMID 27499296]; NIPSNAP1 (BioGRID) [PMID 27499296]; NME3 (BioGRID) [PMID 27499296]; NNT (BioGRID) [PMID 27499296]; OCIAD2 (BioGRID) [PMID 31536960]; PAM16 (BioGRID) [PMID 27499296]; PITRM1 (BioGRID) [PMID 27499296]; PMPCA (BioGRID) [PMID 27499296].
C15orf48 interacts with PMPCB (BioGRID) [PMID 27499296]; POLDIP2 (BioGRID) [PMID 27499296]; PRDX5 (BioGRID) [PMID 31536960]; PTGES2 (BioGRID) [PMID 27499296]; RAB35 (BioGRID) [PMID 27499296]; RDH11 (BioGRID) [PMID 27499296]; ROMO1 (BioGRID) [PMID 27499296]; RTN4IP1 (BioGRID) [PMID 27499296]; SAMM50 (BioGRID) [PMID 27499296]; SCO2 (BioGRID) [PMID 27499296]; SFXN1 (BioGRID) [PMID 27499296]; SFXN4 (BioGRID) [PMID 27499296]; SLC16A1 (BioGRID) [PMID 27499296]; SLC25A1 (BioGRID) [PMID 27499296]; SLC25A3 (BioGRID) [PMID 27499296]; SLC25A6 (BioGRID) [PMID 27499296]; SSUH2 (BioGRID) [PMID 33961781]; STOML2 (BioGRID) [PMID 27499296]; TAMM41 (BioGRID) [PMID 27499296]; TBRG4 (BioGRID) [PMID 27499296]; TIMM21 (BioGRID) [PMID 27499296]; TIMM23 (BioGRID) [PMID 27499296]; TIMM44 (BioGRID) [PMID 27499296]; TIMM50 (BioGRID) [PMID 27499296]; TIMM8B (BioGRID) [PMID 27499296].
C15orf48 interacts with TMEM70 (BioGRID) [PMID 27499296]; TRMT10C (BioGRID) [PMID 27499296]; TSSK3 (IntAct/BioGRID) [PMID 21988832]; TXN (BioGRID) [PMID 31536960]; UQCC2 (BioGRID) [PMID 27499296]; UQCR10 (BioGRID) [PMID 27499296]; UQCRB (BioGRID) [PMID 27499296]; UQCRC2 (BioGRID) [PMID 27499296]; UQCRFS1 (BioGRID) [PMID 27499296]; UQCRQ (BioGRID) [PMID 27499296]; VDAC3 (BioGRID) [PMID 31536960].